Organism: Gallus gallus
Source: Gene Ontology annotations
Aspect: biological process
Evidence codes: IEA electronic annotation; ISS sequence or structural similarity

Genes annotated directly (3):
- USP38 (ubiquitin specific peptidase 38): involved in, IEA
- YOD1 (YOD1 deubiquitinase): involved in, IEA; ISS
- ZRANB1 (zinc finger RANBP2-type containing 1): involved in, IEA

GO term: protein K33-linked deubiquitination
A protein deubiquitination process in which a K33-linked ubiquitin chain, i.e. a polymer of ubiquitin formed by linkages between lysine residues at position 33 of the ubiquitin monomers, is removed from a protein.
Identifier: GO:1990168
Parent terms: is a protein deubiquitination
